# NADPH regeneration

Organism: Homo sapiens
Source: miEAA, miRPathDB GO Biological process mature

microRNAs (1):
- hsa-miR-206
